# intestinal type L enteroendocrine cell differentiation

Organism: Macaca mulatta
Source: Gene Ontology annotations
Aspect: biological process
Evidence codes: IEA electronic annotation

The process in which relatively unspecialized cells acquire specialized structural and/or functional features of an intestinal type L enteroendocrine cell. Intestinal type L enteroendocrine cells are found in ileum and large intestine and secrete glucagon-like peptides.

Genes annotated directly (1):
- ARX (aristaless related homeobox): involved in, IEA

Identifier: GO:7770023
Parent terms: is a enteroendocrine cell differentiation; is a intestinal epithelial cell differentiation
